GO term: anterograde dendritic transport of neurotransmitter receptor complex
Species: Macaca mulatta
Database: Gene Ontology annotations
Description: The directed movement of a neurotransmitter receptor complex along microtubules in nerve cell dendrites towards the postsynapse.
Identifier: GO:0098971
Parent terms: is a receptor localization to synapse; is a anterograde dendritic transport
Aspect: biological process
Evidence codes: IBA biological aspect of ancestor; IEA electronic annotation

Genes annotated directly (6):
- KIFC2 (kinesin family member C2): involved in, IBA
- KIF5A (kinesin family member 5A): involved in, IBA; IEA
- KIF5B (kinesin family member 5B): involved in, IBA
- KIF3B (kinesin family member 3B): involved in, IEA
- KIF5C (kinesin family member 5C): involved in, IBA
- KIFAP3 (kinesin associated protein 3): involved in, IEA
